# PD230211

Organism: Homo sapiens
Source: Probes & Drugs

Targets (9):
- FTL (ferritin light chain): biochemical pActivity 4.6
- MAPT (microtubule associated protein tau): biochemical pActivity 5.1
- MEN1 (menin 1): biochemical pActivity 4.45
- FFP: biochemical pActivity 4.65
- POLB (DNA polymerase beta): biochemical pActivity 4.4
- KMT2A (lysine methyltransferase 2A): biochemical pActivity 4.45
- ALDH1A1 (aldehyde dehydrogenase 1 family member A1): biochemical pActivity 5.05
- AMPC: biochemical pActivity 6.15
- TGR: biochemical pActivity 4.95
